# Bone marrow-derived brain macrophage, Undefined

Organism: Mus musculus
Source: CellMarker 2.0
Tissue: Undefined
Condition: normal

Marker genes (3):
- Ptprc (protein tyrosine phosphatase receptor type C): experiment (PMID 33031383)
- Itgam (integrin alpha M): experiment (PMID 33031383)
- Cx3cr1 (C-X3-C motif chemokine receptor 1): experiment (PMID 33031383)

Papers: Network analysis of transcriptomic diversity amongst resident tissue macrophages and dendritic cells in the mouse mononuclear phagocyte system. PLoS biology 2020 (PMID 33031383)
